MP_DECREASED_SUPERIOR_COLLICULUS_SIZE
Mus musculus, MSigDB 2026.2.Mm, Mammalian Phenotype Ontology

decreased size of the paired superior eminence of the mesencephalic tectum

Exact source: MP:0002892

Members (6):
- Lmx1b (LIM homeobox transcription factor 1 beta)
- Dyrk1a (dual-specificity tyrosine phosphorylation regulated kinase 1a)
- Otx1 (orthodenticle homeobox 1)
- Pdzd8 (PDZ domain containing 8)
- Tal2 (T cell acute lymphocytic leukemia 2)
- En1 (engrailed 1)
